# nucleus accumbens

Organism: Rattus norvegicus
Source: TISSUES (Jensen lab), experiments channel; confidence from 1 to 5
Aspect: BrendaTissueOBO

A nucleus forming the floor of the caudal part of the anterior prolongation of the lateral ventricle of the brain.

Genes annotated directly (2):
- Palm2akap2 (PALM2 and AKAP2 fusion): confidence 1, Array | confidence 0, Array
- Prl8a4 (prolactin family 8, subfamily A, member 4): confidence 0, Array | confidence 1, Array

Genes annotated directly: confidence 0, Array (1293):
A0A0G2JT44_RAT, A0A0G2K458_RAT, Aanat, Aard, Abcb11, Abcb4, Abcc3, Abcc6, Abhd13, Abo, Abtb2, Acadm, Acads, Acadsb, Acan, Acap1, Accs, Ackr2, Acp2, Acp5, Acrv1, Actn4, Acvr1, Acvr1b, Acvrl1,
Adam10, Adam3, Adam7, Adarb2, Adcy10, Adcy3, Adcy8, Add2, Adm, Adnp, Adora2b, Adprs, Adra1a, Adra1d, Adrb2, Adrb3, Afm, Ago1, Aif1l, Aifm2, Ak2, Akap14, Akap4, Akr1c12, Akr1c3,
Akt2, Akt3, Alad, Aldh1a2, Aldh1a7, Aldh1l1, Aldh3a1, Aldh5a1, Alkbh2, Alox5ap, Alpi, Alx1, Amacr, Ambn, Amhr2, Amy2a3, Anapc15, Andpro, Angpt2, Ankrd1, Anpep, Anxa4, Anxa7, Aoc1, Aoc3,
Ap1s3, Apba1, Apba3, Apbb2, Apbb3, Apcs, Apoa1, Apoa2, Apoh, Apol3l1, Apom, Aqp1, Aqp2, Aqp3, Aqp5, Aqp7, Aqp9, Araf, Arg1, Arg2, Arhgap30, Arhgap39, Armc6, Arrb1, Arsb,
Asf1b, Asns, Ass1, Atf3, Atic, Atp1a4, Atp4b, Atrx-2, Atxn1, Atxn7l3, Aurkb, Avpr1a, Axin2, Azi2, B3gat1, B3glct, Baat, Barhl2, Batf3, Bbip1, Bckdk, Bdkrb1, Bdkrb2, Bend3, Bfsp1,
Bhlha15, Bhlhe40, Bhmt, Bmp2, Bod1l1, Bpifb4, Brca1, Brca2, Btd, C18h18orf54, C1qtnf6, C1s, C3ar1, C4bpa, C5ar1, C7h8orf33, C9, C9h6orf141, Ca3, Ca5a, Ca5b, Ca6, Cacna1g, Cacna1h, Cacna1s,
Cacnb4, Cacng1, Cadm1, Calb2, Calcb, Calcr, Calcrl, Cald1, Camk1g, Camk2a, Camk2g, Camkk2, Capg, Capn6, Capn9, Cars2, Cask, Casp6, Casp7, Catsper2, Cbx5, Ccl20, Ccl3, Ccn1, Ccr5,
Cct6a, Cd14, Cd2, Cd40lg, Cd46, Cd8a, Cdc20, Cdcp1, Cdh16, Cdh6, Cdk1, Cdk11b, Cdk14, Cdk2, Cdk5r1, Cdk7, Cdkn1c, Cdon, Ceacam11, Cebpd, Cebpg, Cel, Cep78, Cep95, Cerkl,
Ces2e, Cfd, Cftr, Cga, Cgrrf1, Chia, Chl1, Chrd, Chrna3, Chrna5, Chrna6, Chrna9, Chrnb3, Chrne, Ciapin1, Cilk1, Cirbp, Clca4, Clcn4, Clcn5, Clcnka, Clcnkb, Cldn3, Clec10a, Clec4f,
Clk3, Clrn3, Cltrn, Cmtm2a, Cnga2, Cnga4, Cnksr3, Cnn1, Cnppd1, Cntf, Cntn2, Cntn3, Cntn5, Cntn6, Col10a1, Col26a1, Col2a1, Col9a1, Colq, Comp, Copz2, Cpa3, Cpb1, Cpsf2, Crcp,
Crh, Crisp2, Crisp3, Crispld2, Crk, Crlf2, Cryaa, Cryba4, Crybb1, Crybb2, Cryga, Crygc, Csap1, Csf1, Csf1r, Csf2rb, Csk, Csn1s1, Csn1s2a, Csn2, Csnk1g1, Csrp2, Ctf1, Ctla4, Ctps2,
Ctrc, Ctrl, Ctse, Ctsk, Cul2, Cux1, Cuzd1, Cwc25, Cwf19l2, Cxcl1, Cxcl13, Cxcl3, Cxcr1, Cxcr2, Cyb5r1, Cyct, Cyp11a1, Cyp11b2, Cyp21a1, Cyp24a1, Cyp27b1, Cyp2b2, Cyp2c7, Cyp3a18, Cyp3a62,
Cyp4f17, Cyp4f5, Cyp4f6, Cyss, Cyth1, Dao, Dcaf11, Dcaf17, Dcc, Dck, Dctn4, Ddb2, Ddias, Ddit3, Ddx39a, Ddx4, Ddx42, Dedd, Defa5, Defb4, Dennd3, Dgcr6, Dhrs7c, Diablo, Dio2,
Dlc1, Dlg3, Dlgap3, Dlk1, Dll1, Dll3, Dmac2, Dmac2l, Dmgdh, Dmrta1, Dnah8, Dnah9, Dnajc17, Dnase1l3, Dnm3, Dnttip1, Doc2a, Doc2b, Dock8, Dpysl3, Drgx, Dtd2, Dusp4, Dusp5, Dync2h1,
E2f5, Ebf1, Ebp, Ecel1, Edn1, Ednra, Efna5, Egfr, Ehd4, Ehf, Ehhadh, Eif2ak1, Eif2d, Eln, Elp4-ps1, Emc8, Eno3, Enpp1, Enpp3, Enpp6, ENSRNOP00000012684, ENSRNOP00000067347, Entpd1, Epb41l4b, Epha3,
Epha5, Ephb1, Ephb3, Epn2, Epo, Epor, Erlec1, Esm1, Esr2, Etnk2, Exoc4, Exoc8, Extl2, F13a1, F1LZH0_RAT, F2, F9, Fabp1, Fabp4, Fabp9, Fam111a, Fam219b, Fancc, Faslg, Fat1,
Fat2, Fblim1, Fbp2, Fev, Fgb, Fgd4, Fgf1, Fgf10, Fgf14, Fgf2, Fgf5, Fgf7, Fgfbp3, Fgfr4, Fgr, Flt1, Fmr1, Foxa1, Foxa3, Foxi2, Foxn1, Foxs1, Frk, Frmd4b, Fshb,
Fst, Fxyd2, Fxyd4, Fzd1, G6pc1, Gabrg1, Gabrg3, Gabrp, Gabrr2, Gabrr3, Gal, Gale, Galm, Galnt1, Galnt16, Gast, Gata4, Gbp2, Gcm1, Gcn1, Gcnt1, Gdf11, Gdnf, Gfer, Gfi1,
Gfra1, Gfy, Ghrhr, Ginm1, Gja3, Gja4, Gjb1, Gjb2, Gjb4, Gjb5, Gjd2, Glra3, Glyatl2, Gm2a, Gmfb, Gna11, Gnat3, Gnb4, Gng5, Golga1, Golga2, Gosr2, Gpalpp1, Gpatch2, Gpc6,
Gpr150, Gpr19, Gpx7, Grhpr, Grid2, Grik1, Grin2a, Grip1, Grk1, Grk5, Grm2, Grm8, Grp, Gskip, Gstt1, Gtf2a1, Gtf2b, Guca2a, Gucy2c, Gucy2d, Gucy2g, Gulp1, Gusb, Gys2, Gzmf,
Gzmk, Gzmn, Haao, Hacl1, Hand1, Hand2, Hao2, Hap1, Has2, Havcr1, Hbegf, Hbg1, Hcn1, Heatr5a, Hes1, Hes3, Hes5, Hgh1, Hic2, Hint1, Hist1h2af, Hivep1, Hmg20b, Hmga2, Hmgcl,
Hmgxb4, Hmox1, Hnrnpm, Hoga1, Homer3, Hoxd3, Hp, Hpgds, Hpn, Hps3, Hpx, Hr, Hrh1, Hrh2, Hsd17b1, Hsd17b13, Hsd17b3, Hsd17b7, Hspa1a, Hspa1b, Hspa2, Hspb2, Htr1a, Htr1b, Htr1f,
Htr2b, Htr5a, Htr5b, Htr6, Iapp, Iars1, Ibsp, Ica1, Ier3, Ier5, Ifitm3, Ifnar1, Ifnb1, Ifng, Igfals, IGHG1_RAT, Il1rl1, Il1rl2, Il2, Il5, Il7, Il7r, Il9, Il9r, Immt,
Impg2, Inha, Inhbe, Inpp4b, Inpp5d, Ins1, Ireb2, Irf8, Irs1, Isoc2b, Itga1, Itgav, Jak3, Jph2, Kank2, Kap, Kbtbd3, Kcna6, Kcnab3, Kcnb1, Kcnb2, Kcnc4, Kcne1, Kcnf1, Kcng1,
Kcnh8, Kcnj10, Kcnj12, Kcnj13, Kcnj2, Kcnj5, Kcnj6, Kcnj8, Kcnj9, Kcnk5, Kcnn1, Kcnn3, Kcns1, Kcns3, Kcnt1, Kcnv1, Kif11, Kif12, Kif1b, Kif1c, Kif27, Kif6, Kl, Klf6, Klhl14,
Klhl18, Klhl41, Klk1c10, Klk1c12, Klk6, Klra22, Klrc1, Klrc2, Klrd1, Klrg1, Klrk1, Kng1, Krt14, Krt18, Krt19, Krt20, Krt5, Krt8, Kyat1, Kynu, L3hypdh, L3mbtl3, Lama1, Lama2, Lama3,
Lat, Lbh, Lcat, Lck, Lcorl, Lct, Ldhc, Ldhd, Ldlr, Ldlrad1, Lgals3, Lgals3bp, Lgr4, Lif, Lig4, Lin7c, Lipe, Lipf, Lmbr1l, Lmod3, LOC100362409, LOC100909593, LOC100910178, LOC100910798, LOC100911902,
Lrrc8a, Lrwd1, Ltbp2, Lum, Ly86, Lypd3, Lyve1, M0RC23_RAT, Mafk, Magi1, Magi2, Mamdc4, Map3k8, Map3k9, Mapk8, Mapkapk2, Marchf6, Mark1, Mark2, Mas1, Masp1, Mat1a, Mbl2, Mbnl2, Mc3r,
Mchr1, Mcm3ap, Mcm5, Mcpt1, Mcpt3, Mdfic, Mecp2, Med25, Medag, Megf10, Megf6, Meioc, Meox2, Mep1b, Metrnl, Mfap3, Mfng, Mgat3, Mgat5, Mgmt, Mgp, Mipep, Mkrn2os, Mlf1, Mlh1,
Mlnr, Mmp10, Mmp12, Mmp13, Mmp16, Mmp2, Mmp7, Mmrn1, Mos, Mpi, Mplkip, Mpp2, Mpp3, Mr1, Mrpl52, Msx1, Mtr, Muc1, Muc13, Mvd, Mvp, Mx1, Mxd4, Mybpc1, Mybpc2,
Myf6, Myh10, Myh6, Myl11, Myl3, Myl4, Myo1b, Myo1c, Myoc, Naa16, Nacc1, Naga, Ncr1, Neb, Neu2, Neurl2, Neurog1, Nfic, Nfkb1, Nfya, Ngf, Nicn1, Ninj1, Nipal2, Nipbl,
Nipsnap2, Nkiras2, Nkx2-1, Nlgn1, Nlgn2, Nln, Nme4, Nmt1, Nop58, Nox4, Np4, Npr3, Npy1r, Npy5r, Nr0b1, Nr1h3, Nr1h4, Nr2f2, Nrg2, Nrk, Nsdhl, Ntf4, Ntrk3, Nudt6, Nup107,
Nup155, Nup210, Nup37, Nvl, Nxph1, Nxph4, Nxt1, Oas1b, Oaz3, Ocm, Odf2, Odf4, Olah, Olr1191, Olr1271, Onecut1, Opa1, Oplah, Opn1mw, Oprl1, Oprpn, Or10al4b, Or10al5b, Or10d1, Or10g1b,
Or13c7e, Or1e18, Or1f32, Or2b2, Or2c1, Or2t26, Or9s23b, Orai1, Ormdl2, Otx1, Oxtr, P2rx4, P2rx5, P2rx6, P2rx7, P2ry1, P2ry2, P2ry6, P3h4, Padi3, Padi4, Pafah1b3, Pah, Pak2, Pank2,
Papss2, Paqr7, Pawr, Pax6, Pax8, Pcbd1, Pcca, Pccb, Pcdhb12, Pck1, Pcnx3, Pcsk1, Pcsk4, Pctp, Pdc, Pde1c, Pde3b, Pde5a, Pde7a, Pdgfb, Pdhx, Pdlim4, Pdp2, Pdx1, Pdzd11,
Pdzk1, Pelo, Pex1, Pex10, Pf4, Pfkfb4, Pgam2, Pgf, Pgm3, Phf3, Phox2a, Pik3c3, Pik3cd, Pik3ip1, Pip, Pitx3, Pkib, Pklr, Pkn2, Pla1a, Pla2g2a, Pla2g2c, Pla2g4a, Pla2g6, Pla2r1,
Plaat5, Plau, Plb1, Plcd1, Plcd4, Plekha8, Plk1, Pln, Plod1, Plod2, Pmch, Pnliprp1, Pnliprp2, Pnmt, Pnpla3, Pola1, Polr1a, Polr1b, Pom121, Pop1, Postn, Pou1f1, Pou2f1, Pou2f3, Pou3f2,
Pou6f1, Pparg, Ppat, Ppig, Ppox, Ppp1r13l, Ppp1r15a, Ppp1r36, Ppp1r3b, Ppp3r2, Ppp4r3b, Prf1, Prg2, Prkaa1, Prkab1, Prkca, Prkd3, Prkg2, Prl3b1, Prl4a1, Prl8a2, Prm2, Prm3, Prodh2, Pros1,
Prps2, Prrg1, Prrx1, Prss1, Prss22, Prss3, Prss35, Prss3bl1, Prx, Psen1, Psg19, Psgb1, Pstpip1, Ptch1, Pter, Ptf1a, Ptgis, Ptgr1, Ptgr3, Pth, Pth2r, Ptpn12, Ptpn7, Ptprg, Ptprj,
Ptprr, Ptpru, Pttg1, Pyy, Qpct, Qtgal, Qtman, R3hcc1, Rab15, Rab27a, Rab2a, Rab34, Rab8a, Rad18, Rad51ap1, Rad52, Rag1, Ranbp17, Rarb, Rasa1, Rbbp9, Rbp1, Rbp2, Rbpms, Rcn1,
Rdh10, Rdh7, Reg3a, Reg3b, Rest, RGD1306474, Rgs1, Rgs12, Rgs18, Rgs22, Rhag, Rhbdl1, Rhd, Rho, Rhov, Ripor1, Rln1, Rorb, Ros1, Rpa2, Rpe65, Rph3a, Rpl3l, Rplp1l3, Rrbp1,
RT1-Da, RT1-DOb, RT1-M5, RT1-N3, Rtf1, Rtn4ip1, Runx1, Rup2, Ryr2, S100a7l2, S100a8, S1pr2, Sag, Sardh, Sbf2, Scaf8, Scgb1a1, Scgb1c1, Scly, Scn11a, Scn2b, Scn7a, Sctr, Sec22a, Sele,
Sell, Sema3a, Sema4b, Serpina3c, Serpina7, Serpinb2, Serpinb3a, Serpind1, Serping1, Setd6, Sf1, Sf3b1, Sftpa1, Sgk2, Sh2b2, Sh2d4a, Sh3gl1, Shank2, Shbg, Shc3, Shisa4, Shox2, Skic3, Skida1, Slc10a1,
Slc12a1, Slc12a3, Slc13a1, Slc15a4, Slc16a12, Slc16a6, Slc16a8, Slc18a2, Slc22a2, Slc22a5, Slc22a6, Slc22a7, Slc29a1, Slc2a3, Slc2a4, Slc30a1, Slc35f6, Slc37a1, Slc4a3, Slc52a3, Slc5a1, Slc5a2, Slc6a11, Slc6a12, Slc6a2,
Slc6a20a, Slc6a4, Slc6a7, Slc7a2, Slc8a3, Slc9a3, Slc9a4, Slco1a1, Slco1a5, Slco1a8, Slco2b1, Slfn2, Slfn5, Slit3, Smad4, Smarca2, Smc2, Smc5, Smim13, Smo, Smyd5, Sncg, Snrpb, Socs2, Sod3,
Sostdc1, Sp1, Sp4, Spa17, Spast, Spink3, Spink8, Spry1, Srd5a2, Srgn, Sri, Srsf10, Sstr1, Sstr2, Sstr3, St18, St8sia1, St8sia3, St8sia4, Stambp, Star, Stard8, Stat1, Stat3, Stat5b,
Stc1, Stk3, Strn3, Sts, Stx2, Stx3, Stx6, Stxbp2, Stxbp5, Sucla2, Sult1b1, Sult1c3, Suox, Svs1, Svs3b, Svs5, Sycp1, Sycp2, Synj2, Synpo, Syt1, Syt7, Syt8, Syt9, Tacr1,
Tacr2, Taf1c, Taok1, Tat, Tbl1xr1, Tbxa2r, Tbxas1, Tc2n, Tcf21, Tcp11, Tdp1, Tep1, Testin, Tfec, Tff3, Tgfb2, Tgfbr1, Thoc2, Thrb, Timp3, Tkfc, Tlcd1, Tlr4, Tlr7, Tmem116,
Tmem179b, Tmem205, Tmem216, Tmem259, Tmem71, Tmem79, Tmigd1, Tmigd3, Tmod1, Tmtc3, Tnf, Tnfrsf11b, Tnfrsf1a, Tnfrsf1b, Tnfsf4, Tnnc2, Tnni2, Tnnt2, Tnp1, Togaram1, Tpcn1, Tph1, Tpm2, Tpsb2, Traf7,
Trdmt1, Trhde, Triobp, Trip10, Trmt6, Trpc4, Trpv1, Tsga10, Tspan8, Tspo, Tsx, Ttc8, Ttl, Ttpa, Tyms, Ube2d2b, Ube2h, Uck2, Ucp1, Ucp3, Ugt2a1, Ugt2b1, Uhmk1, Umod, Unc13a,
Unc13b, Unc5b, Ung, Urod, Usf2, Utrn, Vamp5, Vars1, Vav1, Vcsa2, Vdr, Vegp2, Vipr2, Vldlr, Vom1r100, Vom1r101, Vom1r90, Vom1r93, Vom2r18, Vom2r31, Vom2r50, Vom2r52, Vsir, Vtcn1, Vtn,
Wdr31, Wdr35, Wdr62, Wee1, Wfdc18, Wrap73, Xcl1, Xdh, Xpo7, Zcchc8, Zfp354a, Zfp382, Zfp455, Zfp455l1, Zfp496, Zfp64, Zfx, Zmiz1

Genes annotated directly: confidence 1, Array (1668):
A0A0G2K8N2_RAT, A0A0G2K8X5_RAT, A2m, Aadat, Aagab, Abat, Abcb6, Abcc1, Abcc8, Abcc9, Abhd14b, Abracl, Acaa1a, Acaa2, Acadl, Acadvl, Acat2, Ache, Ackr5, Aco1, Acot2, Acp3, Acsl5, Acsm3, Actn2,
Actr2, Acvr1c, Acvr2a, Acvr2b, Acy1, Adam17, Adar, Adarb1, Adcy5, Adcy6, Adcyap1, Adcyap1r1, Adgrl3, Adipor2, Adk, Adora2a, Adprh, Adra2a, Adra2c, Aebp1, Afdn, Afp, Aggf1, Agt, Agtr1a,
Agtr1b, Agtr2, Agxt, Ahcy, Ahnak, Ahr, Ahsg, Aif1, Aifm1, Aimp2, Ak1, Ak3, Ak4, Akap11, Akap12, Akap5, Akap8, Akip1, Akirin2, Akp3, Akr1c14, Akr1c3l1, Akr1d1, Akr7a2, Aktip,
Alas1, Aldh1a1, Aldh2, Aldh3a2, Aldob, Alg10, Ambp, Amelx, Amigo1, Ampd1, Ampd3, Anapc16, Anapc4, Ankfy1, Ankib1, Ankrd24, Anp32a, Anxa1, Anxa2, Anxa3, Anxa6, Aopep, Ap1b1, Ap2a2, Ap3m1,
Ap4s1, Apba2, Apc, Apeh, Apex1, Aph1a, Apmap, Apoa4, Apob, Apoc3, Aqp4, Aqr, Arf2, Arf3-2, Arf5, Arf6, Arfgap1, Arfgap2, Arfrp1, Arhgap1, Arhgap25, Arhgef4, Arhgef7, Arih2, Arl10,
Arl2, Arl4a, Arl5a, Arl6ip4, Arl6ip6, Arnt, Arnt2, Arpc1b, Arpc4, Arr3, Arrb2, Arrdc1, Art2b, Asah1, Asb1, Asgr1, Asic1, Asic2, Asl, Asmt, Asnsd1, Ate1, Atf2, Atg13, Atg16l1,
Atosb, Atp12a, Atp1b2, Atp2a3, Atp2b3, Atp2b4, Atp2c1, Atp4a, Atrn, Atxn3, Avp, Avpr2, Azgp1, B3galt5, B4galnt1, B4galt1, Bacc1, Bag6, Bak1, Bcar1, Bckdha, Bckdhb, Bcl2, Bcl2l1, Bcl2l11,
Bcl2l2, Bdh1, Begain, Bet1, Bet1l, Bgn, Bicd2, Bid, Blmh, Blvra, Bmal1, Bmp3, Bmp6, Bmp7, Bmpr1a, Boc, Bok, Bpifa2, Bpifa2f, Brap, Btg3, Bub1b, Bud13, Bud31, C19h19orf53,
C1qc, C1r, C3, C4bpb, C4h2orf68, C7h22orf23, C8b, C8h15orf61, C9h2orf69, Ca4, Cacna1a, Cacna1b, Cacna1c, Cacna1d, Cacnb2, Cacnb3, Cadps2, Calca, Calml4, Calu, Camk1, Camk4, Camlg, Cap1, Cap2,
Capn3, Capn8, Capza1, Casp1, Casp2, Casp3, Casz1, Cav3, Cavin3, Cbfa2t2, Cbfb, Cblif, Cbs, Cby1, Ccdc117, Ccdc124, Ccdc141, Ccdc88c, Cckar, Cckbr, Ccl11, Ccl2, Ccnb1, Ccnc, Ccnd1,
Ccnd2, Ccndbp1, Cd1d1, Cd247, Cd38, Cd3g, Cd44, Cd47, Cd48, Cd5, Cd52, Cd53, Cd55, Cd63, Cd74, Cd79b, Cd82, Cd86, Cdc25b, Cdc42bpa, Cdc42bpb, Cdc42ep3, Cdc5l, Cdh17, Cdh2,
Cdh8, Cdipt, Cdk13, Cdk18, Cdk4, Cdk5, Cdkn1a, Cds1, Cebpb, Celsr3, Cenatac, Cenpw, Cep104, Cept1, Ces1c, Cfp, Cgm4, Cgref1, Champ1, Chchd6, Chd2, Chd6, Chdh, Chga, Chka,
Chkb, Chordc1, Chp1, Chrm1, Chrm2, Chrm3, Chrm4, Chrm5, Chrna4, Chrna7, Chrnb4, Chst10, Ciao1, Cibar1, Cipc, Cit, Clba1, Cldn7, Clip2, Clpb, Clps, Cluh, Cma1, Cmc2, Cmss1,
Cmtm6, Cnga1, Cnga3, Cngb1, Cnn3, Cnnm4, Cnot2, Cntfr, Cntn1, Cntn4, Cntnap1, Col11a1, Col1a1, Col1a2, Col3a1, Col4a5, Col5a2, Col8a1, Comt, Copb1, Coq3, Coro1a, Coro7-2, Cox6a2, Cox8b,
Coxfa4l2, Cp, Cpa2, Cpd, Cpg1, Cplx1, Cpq, Cps1, Cpsf3, Cpsf4, Cpt1a, Cpt1b, Cpt2, Cptp, Cpz, Creb1, Creg1, Crem, Crhbp, Crhr1, Crmp1, Crot, Crppa, Cryba1, Cs,
Csad, Csdc2, Csn3, Csnk1a1, Csnk1d, Csnk1g2, Csnk2a1, Cspp1, Cst8, Ctbs, Cth, Ctnnd2, Ctsc, Ctsh, Cuta, Cxcr4, Cxxc5, Cyb5b, Cyba, Cyp17a1, Cyp1a1, Cyp1a2, Cyp1b1, Cyp26b1, Cyp27a1,
Cyp2b3, Cyp2c11, Cyp2c13, Cyp2c23, Cyp2c6, Cyp2d4, Cyp2e1, Cyp2g1, Cyp4a8, Cyp4f4, Cyp7a1, Cyp7b1, D4AED7_RAT, Dab2, Dact2, Dapk2, Dapk3, Dbnl, Dcaf7, Dcakd, Dclk1, Ddah1, Ddr2, Ddrgk1, Ddx21,
Ddx50, Deaf1, Defal1, Defb1, Dgat1, Dgkb, Dgkg, Dgkh, Dhcr7, Dhfr, Dhrs7b, Dhx36, Dlat, Dlg2, Dlgap1, Dlx5, Dnaaf9, Dnajb1, Dnajb9, Dnase1, Dnm2, Dnmt1, Dnpep, Dock9, Dpep1,
Dpm2, Dpp3, Dpp4, Dpp6, Dpy19l1, Dpyd, Dpys, Dpysl4, Dspp, Dus1l, Dusp1, Dusp6, Dut, Dynlt1, Dyrk1a, Dzip3, Eaf1, Ech1, Echs1, Eci1, Edem3, Eed, Eef2k, Efemp1, Efna1,
Egfl7, Egln3, Egr2, Egr4, Eif2ak2, Eif2ak3, Eif2b1, Eif2b2, Eif2b4, Eif2b5, Eif2s1, Eif2s3, Eif3d, Eif4e2, Eif4ebp1, Emb, Emd, Endod1, ENSRNOP00000051312, Entpd2, Epb41, Ephx1, Erbb3, Erbb4, Ercc1,
Ercc8, Ero1b, Espn, Esrra, Etfdh, Ets1, Eva1a, Evi5, Exoc2, Exoc6, Exoc7, Exosc9, Ezr, F10, F1LVL9_RAT, F1LW26_RAT, F1M7Z6_RAT, Faah, Fabp3, Fabp5, Fah, Faim2, Fam135a, Fam216a, Fam241b,
Fam32a, Fance, Farsa, Fas, Fasn, Fbxo2, Fbxo21, Fbxo22, Fbxo30, Fbxo38, Fbxw5, Fcer1a, Fcgr2a, Fdx1, Fdxr, Fen1, Fer, Fez2, Fga, Fgf9, Fgfr1, Fgfr1op2, Fgfr2, Fgg, Fggy,
Fhip2a, Fhip2b, Fhl2, Fkbp1b, Flnc, Fmc1, Fmo1, Fmod, Fn1, Fn3k, Fnta, Fntb, Folh1, Fos, Fosl2, Foxk2, Foxo1, Fra10ac1, Frmd5, Frmd6, Fshr, Fstl1, Fuca1, Fut1, Fut2,
Fxyd1, G0s2, G6pd, Gabbr2, Gabra1, Gabra2, Gabra3, Gabra4, Gabra5, Gabrb1, Gabrb3, Gabre, Gabrg2, Gad2, Gak, Galnt6, Galt, Gamt, Gch1, Gchfr, Gclc, Gclm, Gdi2, Gfm1, Gfra2,
Ggcx, Ggt1, Ghr, Ghrh, Ghsr, Gip, Gipr, Gja1, Gja5, Gk, Glmn, Glp1r, Glra1, Glra2, Gls2, Gmpr, Gna12, Gnaz, Gnb5, Gne, Gng8, Gnmt, Gnpat, Gnrh1, Gnrhr,
Gns, Golgb1, Gon7, Gorasp1, Gpam, Gpc1, Gpc2, Gpc3, Gpr12, Gpr15lg, Gpr176, Gps1, Gpt, Gramd4, Grb10, Grb14, Grifin, Grik2, Grik4, Grik5, Grin2b, Grin2c, Grin2d, Grin3a, Grip2,
Grk2, Grk6, Grm1, Grm5, Grm7, Grpca, Grpel1, Gse1, Gsk3b, Gsr, Gss, Gsta3, Gsta4, Gstk1, Gstt2, Gtf2f2, Guca2b, Gucy1b2, Guk1, Gyg1, Gzmbl2, H2ax, Hadhb, Hagh, Hal,
Hax1, Hba-a1, Hbe2, Hbp1, Hdhd2, Helz, Hfe, Hgf, Hibadh, Hif1a, Hikeshi, Hip1, Hipk3, Hk2, Hmbs, Hmgb2, Hmgcr, Hmgcs2, Hnf4a, Hnmt, Homer2, Hpcal1, Hpcal4, Hpd, Hs6st1,
Hsd11b1, Hsd17b10, Hsd17b8, Hsd3b5, Hsd3b7, Hspa13, Hspb1, Hspb6, Htr2a, Htr2c, Htr3a, Htr4, Htr7, Htt, Hyal2, Icam1, Id1, Ide, Idh1, Idi1, Ifitm10, Ifngr1, Ift25, Ift46, Igbp1,
Igf1r, Igf2r, Igfbp3, Igfbp5, Igfbp6, Igll1, Igsf6, Il10, Il12b, Il13, Il15, Il18, Il1a, Il1b, Il1r1, Il1rap, Il3, Il33, Il4, Il4r, Il6, Il6r, Il6st, Imp3, Impa1,
Ing4, Inhba, Ino80e, Insrr, Ints13, Iqgap2, Iqsec1, Irf1, Irf3, Irf7, Irgq, Irs2, Isl1, Itga7, Itga8, Itgae, Itgb1, Itgb7, Itih3, Ivl, Jag1, Jag2, Jak1, Jak2, Jtb,
Jun, Junb, Jup, KACB_RAT, Kalrn, Kat5, Kbtbd12, Kcna2, Kcna4, Kcnab1, Kcnc1, Kcnc2, Kcnc3, Kcnd3, Kcnh2, Kcnj1, Kcnj11, Kcnj14, Kcnj15, Kcnj16, Kcnj3, Kcnj4, Kcnk1, Kcnk3, Kcnma1,
Kcnmb1, Kcnn2, Kcnq3, Kctd15, Kctd20, Kdm3a, Kdr, Khdrbs1, Kiaa0040, Kif13a, Kifc3, Kit, Kitlg, Klf10, Klf4, Klhl22, Klk1, Klrb1a, Kpnb1, Kras, Krt10, Krtcap2, Kxd1, L1cam, Lamb2,
Laptm4a, Lbr, Ldb3, Lemd2, Lenep, Leo1, Lepr, Lgals1, Lgals9, Lhb, Lhcgr, Lhx2, Lifr, Limk1, Limk2, Lims1, Lin7a, Lin7b, Lipa, Lipc, Lman1, Lmna, Lmnb1, LOC103689933, Lox,
Loxl1, Lpar1, Lrch4, Lrfn4, Lrp2, Lrp3, Lrrc7, Lsamp, Lss, Lta, Ltbp1, Lxn, Ly6c, Lyn, Lypd8l1, Lysmd4, Lztr1, Lzts1, M0RCC9_RAT, Maco1, Madcam1, Madd, Magt1, Man1a1, Man2a1,
Man2b1, Man2c1, Manea, Map1b, Map2k5, Map2k6, Map3k3, Map4k1, Map4k4, Mapk1, Mapk12, Mapk9, Mapkapk3, Mapre1, Marchf8, Mark3, Matk, Max, Maz, Mbl1, Mbtps2, Mcf2l, Mcm6, Mcpt1l1, Mcrs1,
Mdm2, Mecr, Med1, Med13l, Med4, Med6, Mep1a, Met, Mgat1, Mgat2, Mgll, Mgst1, Mgst2, Mims1, Minpp1, Mios, Mkrn2, Mllt10, Mllt3, Mlst8, Mmadhc, Mme, Mmp11, Mogs, Mpdz,
Mphosph8, Mpst, Mpzl1, Mrpl11, Mrpl23, Mrpl24, Mrpl38, Mrpl40, Mrpl44, Mrpl45, Mrpl50, Mrpl58, Mrps11, Mrps14, Mrps31, Mrps6, Mrto4, Ms4a2, Msh2, Msn, Msx2, Mtdh, Mtfr1, Mthfd1, Mtmr10,
Mtmr7, Mtor, Mtpn, Mtrf1l, Muc2, Mvk, Mx2, Myadm, Mybbp1a, Mybph, Myc, Mycn, Mydgf, Myh11, Myh7, Myh9, Myl1, Myl2, Myl7, Myl9, Mylk2, Myo1e, Myo5b, Myog, Myrf,
Naa15, Nab1, Nat1, Nat2, Nbl1, Ncaph2, Ncbp2, Ncs1, Ndufs1, Nectin1, Nek7, Nek9, Nell1, Neo1, Neurl3, Neurod1, Nexn, Nf2, Nfasc, Nfe2l2, Nfia, Nfkbia, Nfyb, Nfyc, Ngfr,
Nkapd1, Nlrp6, Nme6, Nnt, Nog, Nol3, Nos1, Nos1ap, Nos2, Nos3, Notch1, Nphp1, Nppa, Nppc, Npr1, Npr2, Nptx1, Nqo1, Nr0b2, Nr1d1, Nr1h2, Nr2f1, Nr2f6, Nr3c1-2, Nr3c2,
Nr4a1, Nr4a2, Nr4a3, Nrbp1, Nrdc, Nrg1, Nrn1, Nrp1, Nrxn2, Nsf, Nthl1, Ntrk2, Nubpl, Nup153, Nup50, Nup54, Nup88, Nup98, Ocln, Ogt, Ola1, Olr1, Olr59, Opcml, Oprk1,
Oprm1, Or10al7, Or4c52, Osbpl2, Otc, Oxnad1, Oxr1, P22k15, P2rx2, P2rx3, P2ry12, P4ha1, Pacsin2, Padi2, Pafah1b2, Paip1, Pak1, Pak3, Papola, Paqr3, Pard3, Parp1, Parp2, Patj, Pax4,
Paxx, Pbsn, Pcm1, Pcolce, Pcsk5, Pcsk6, Pcsk7, Pcyt2, Pdcd2, Pdcl, Pde4a, Pde4d, Pde6d, Pdgfa, Pdgfra, Pdia4, Pdlim1, Pdlim3, Pdlim5, Pdpk1, Pdpn, Per2, Pet100, Pex11a, Pex2,
Pex6, Pfkfb1, Pfkfb2, Pfkfb3, Pfkl, Pgap2, Pggt1b, Pgr, Phactr4, Phaf1, Phax, Phf12, Phkg1, Phldb1, Phrf1, Pias2, Pias3, Picalm, Pigf, Pigl, Pik3r1, Pik3r2, Pim3, Pin1, Pip4k2c,
Pisd, Pitx2, Pkn1, Pkp4, Pla2g5, Plaa, Plaat3, Plagl1, Plat, Plaur, Plcb3, Plcb4, Pld1, Pld2, Plec, Plekho1, Plin2, Plod3, Plpp2, Plscr3, Pmpca, Pnlip, Pnrc2, Pold3, Polr2a,
Polr2g, Polr3a, Pon1, Ppa2, Ppard, Ppid, Ppif, Ppil3, Ppip5k2, Ppp1r10, Ppp1r12a, Ppp1r2, Ppp1r21, Ppp1r9a, Ppp2r2c, Ppp2r3a, Ppp2r5a, Ppp5c, Ppp6c, Ppt2, Prb3, Prdm2, Prim1, Prim2, Prkaa2,
Prkcd, Prkch, Prl, Prl6a1, Prl8a7, Prlr, Prmt1, Prmt7, Prpmp5, Prr13, Prss8, Psen2, Psip1, Psma4, Psmb9, Psmc3, Psmc4, Psmd10, Psmd13, Psme2, Psme4, Ptbp1, Ptbp3, Pten, Ptger3,
Ptgfr, Ptgfrn, Ptgir, Ptgs1, Ptgs2, Pth1r, Ptpmt1, Ptpn11, Ptpn2, Ptpn21, Ptpn3, Ptpn6, Ptprc, Ptpre, Ptprf, Ptprm, Ptpro, Pts, Pttg1ip, Purb, Pvalb, Pxmp2, Pxn, Pygl, Pygm,
Pzp2, Rab11fip5, Rab12, Rab13, Rab26, Rab33b, Rab38, Rab3c, Rab3ip, Rab4a, Rab4b, Rab8b, Rabep2, Rabggta, Rabif, Rala, Ralb, Ralgapa1, Ralgds, Ranbp3, Rapgef3, Rara, Rasa2, Rasl11a, Rasl11b,
Rassf2, Rassf5, Rb1, Rbck1, Rbfox2, Rbl2, Rbm10, Rbmx, Rchy1, Rcn3, Reep2, Reg1a, Reln, Renbp, Ret, Rev1, Rfc1, Rfc4, Rfk, Rfx5, Rgn, Rgs14, Rgs19, Rgs4, Rgs8,
Rhno1, Rhoc, Rhoxf5, Ric8a, Rictor, Rida, Rilpl2, Rims1, Ripk3, Rnase3, Rnase4, Rnaseh2a, Rnf112, Rnf130, Rnf157, Rnf4, Rnh1, Rnmt, Rnpep, Robo1, Rock1, Rock2, Rom1, Rpa3, Rpap2,
Rph3al, Rpl30, Rpn2, Rpp21, Rprd2, Rps27l, Rps6kb1, Rragb, Rsad2, Rsph1, RT1-Ba, RT1-M3-1, RT1-S3, Ruvbl1, Ryk, S100a10, S100a4, S100g, S1pr1, Sack1f, Safb, Samd4b, Scaf1, Scaf4, Scamp1,
Scamp2, Scarb2, Scd, Scfd1, Scfd2, Scgb1d2, Scgb1d4, Scgb2a1, Schip1, Scn1a, Scn4a, Scn8a, Scn9a, Sdc1, Sdc2, Sdc3, Sec61b, Sema6b, Semg1, Septin4, Serp1, Serpina1, Serpina4, Serpinb9, Serpine2,
Serpinh1, Serpini2, Set, Sftpb, Sgk1, Sgta, Sh2b1, Sh2b3, Sh3gl2, Sh3gl3, Shank1, Shb, Shc2, Si, Sigmar1, Sik2, Sin3b, Sirt7, Skic2, Skic8, Slbp, Slc10a2, Slc11a2, Slc12a2, Slc12a4,
Slc13a2, Slc13a3, Slc14a1, Slc14a2, Slc15a1, Slc15a2, Slc16a1, Slc16a7, Slc17a1, Slc19a1, Slc1a1, Slc1a2, Slc1a6, Slc20a2, Slc22a1, Slc22a3, Slc23a3, Slc24a2, Slc25a1, Slc25a10, Slc25a17, Slc25a20, Slc25a26, Slc25a30, Slc26a1,
Slc27a2, Slc28a2, Slc2a2, Slc2a5, Slc30a2, Slc34a1, Slc35a1, Slc35b1, Slc37a4, Slc3a1, Slc41a2, Slc4a1, Slc4a4, Slc4a7, Slc6a3, Slc6a5, Slc6a6, Slc6a9, Slc7a1, Slc7a3, Slc7a5, Slc8a1, Slc9a1, Slc9a2, Slco1a2,
Slco2a1, Slit1, Slk, Slx9, Smad1, Smad2, Smarca4, Smc3, Smc4, Smcp, Smim12, Snap23, Snap29, Snap91, Sncb, Sod2, Sord, Sos1, Sox10, Sox13, Spam1, Spint2, Spire1, Spon1, Spop,
Spp2, Spr, Sptlc1, Sqle, Srd5a1, Srd5a3, Ss18, Ssbp1, Ssbp2, Ssrp1, Sstr4, St13, St3gal2, St3gal5, St6gal1, St6galnac3, Stat2, Stat5a, Stip1, Stk24, Stk38, Stmn4, Stmp1, Stx4, Stx7,
Sult1a1, Sult1d1, Sult2a1, Sult5a1, Sumo1, Supv3l1, Svbp, Svil, Svop, Sycn, Sycp3, Syk, Syngr1, Syngr2, Sys1, Syt11, Syt17, Syt3, Tac3, Tacr3, Taf9b, Tagln, Tardbp, Tars1, Tatdn2,
Tbc1d23, Tbc1d2b, Tbce, Tbk1, Tbp, Tcea2, Tcf12, Tcf3, Tcn2, Tcp11l2, Tcta, Teddm1a, Tef, Tent4a, Tfpi, Tfrc, Tg, Tgfa, Tgfb3, Tgfbr2, Tgfbr3, Tgm4, Tgoln2, Thbd, Thop1,
Thrsp, Timp1, Tjp2, Tlcd5, Tle1, Tle4, Tln1, Tmed10, Tmem101, Tmem120a, Tmem126b, Tmem183a, Tmem214, Tmem218, Tmem237, Tmem255b, Tmem53, Tmem69, Tmod2, Tmpo, Tmsb15b2, Tmt1b, Tnc, Tnfsf13, Tnni3,
Tnr, Tns1, Tns2, Top1, Top2a, Tp53, Tpbpa, Tpd52l2, Tpm4, Tpo, Tpst2, Trap1, Trappc10, Trappc14, Trappc3, Trappc6b, Trbv16, Trh, Trib3, Trim23, Trpc1, Tsc2, Tshr, Tspan17, Ttr,
Tubg1, Tubgcp4, Tufm, Tulp1, Tvp23b, Txnip, Txnl4b, Txnrd2, Ubac2, Ube2a, Ube2e3, Ube2g2, Ube2j2, Ube2q2, Ubr1, Ubtf, Ucp2, Ugcg, Ugdh, Ugt1a1, Ugt2b, Ugt2b35, Ulk2, Unc119, Unc13c,
Unc50, Uox, Uqcc4, Urgcp, Uso1, Usp19, Usp37, Vamp1, Vat1, Vav2, Vcam1, Vcan, Vcf1, Vegfb, Vezf1, Vipr1, Vom1r97, Vom2r53, Vom2r75, Vps26a, Vps39, Vps45, Vsnl1, Vwf, Washc3,
Wasl, Wbp11-2, Wbp4, Wdfy1, Wdpcp, Wdr74, Wfdc1, Wipf3, Wiz, Wt1, Xpnpep1, Xrcc5, Xrn2, Xtbd1, Xylt2, Yipf3, Ykt6, Zbtb38, Zc3hc1, Zdhhc5, Zeb1, Zfp106, Zfp111, Zfp148, Zfp180,
Zfp280d, Zfp292, Zfp326, Zfp36, Zfp386, Zfp423, Zfp426, Zfp580, Zfp692, Zfp697, Zfp775, Zftraf1, Zhx2, Zmat3, Zmym4, Zp2, Zswim8, Zup1

Genes annotated directly: confidence 2, Array (847):
Ube2i, Tuba4a, Dkc1, Fkbp4, Dad1, Nrgn, Sdha, Psma1, Flot2, Acsl6, Rap1b, Rack1-2, Fryl, Rab5b, Dcaf6, Znrf1, Ufsp2, Rab7a, Snd1, Prdx1, Clcn3, Sec31a, Cops8, P4hb, Dpf1,
Nptx2, Slc25a11, Elob, Mycbp2, Alcam, Nme2, Cstb, Hmgcs1, Map3k12, Gstp1, Oat, Sqstm1, Gucy1a1, Sptan1, Nr1d2, Vhl, Rpl36, Timm10b, Fdft1, Stx1a, Dnaja1, Syn2, Pitpna, Stxbp1, Macroh2a1,
Txnrd1, Acsl4, Eftud2, Glod4, Dgka, Tnk2, Hspa4, Tubb2b, Ythdc1, Kif3c, Mfge8, Elavl4, Cox7a2l, Hras, Psma3, Tnfrsf21, Tns3, Cnpy2, Npy, Slc32a1, Chmp2a, Map1lc3b, Ndn, Rad23a, Ubqln1,
Fyn, Drd2, Vdac1, Grm3, Mtch2, Dis3l2, Bin1, Ppp3cb, Ces1d, Gas6, Slc25a23, Ap3m2, Vps4a, Trim8, Taldo1, Dync1i2, LOC100360507, Alb, Plpp1, Ergic1, Cdo1, Klc1, Txnl1, Lep, Tra2b,
Brcc3, Nfib, Dctn1, Adh4, Mt2, Rplp0, Ssr3, Pkia, Ptp4a2, Itpka, Trim32, Sart1, Cast, Alpl, Ctdsp1, Dnaja3, Adap1, Ndufa8, Myt1l, Slc25a14, Sdhaf2, Hmox2, Nrcam, Add3, Pdap1,
C17h5orf24, Map1lc3a, Ppp2cb, Zc3h4, Srsf2, Ppp1r9b, LOC103690022, Fez1, Park7, Ndrg3, Pomp, Speg, Gria1, Pigr, Drd3, Nf1, Gnl3, Tmsb10, F2r, Calr, Sec11a, Zfp622, Nptn, Crygd, Rasgrf1,
Arf4, Acly, Pip5k1c, Maob, Psmd11, Ptov1, Lamp2, Rbp4, Ndufa5, Ctss, Clta, Pip4p1, Ube2b, Psmc2, Decr1, Pnrc1, Akr1a1, Rab3a, Inpp4a, Id3, Fcgrt, C1qbp, Snrpd3, Fam162a, Tubb5,
Prkcz, Eif5, Polb, Cabp1, Add1, Hsf1, Dpysl2, Ubr5, M0R6H0_RAT, Psmd1, Dnaja4, Bpnt1, Papss1, Cat, Mtarc2, Bmyc, Rxrg, Dynlrb1, Mms19, Scn1b, Btg2, Eif2b3, Hivep2, Got2, Nup62,
Pcbp4, Smc1a, Hacd3, Atp6ap1, Pdia3, Tmem59, Atp2b1, Pi4ka, Atp5mc2, Nae1, Atp1a1, Snf8, B4galt6, Pgrmc1, Pnck, Ssb, Rpl22, Tst, Celf2, Kars1, Cpsf7, Msmo1, Hdac2, Gria4, Rgs9,
Taf6, Stx1b, Dnajc5, Tyro3, Npepps, C1qb, Eid1, Idh2, Cd9, Map1a, Akr1b1, Bloc1s2, Kctd13, Aatk, Hnrnpk, Rhoa, Ptms, Gstm1, Eef1a2, Anxa5, Vps33a, Bcat1, Mal, Vamp2, Chn2,
Cited2, Smn1, Rpl14, Abcd3, Resp18, Hnrnpa1, Samd1, Napa, Pllp, LOC102546572, Pde1b, Ptprz1, Anapc5, Cnksr2, Sorbs2, Rps25, Atp13a1, B2m, Enpp2, Arl3, Polr1d, Psma6, Gabrb2, Sptbn2, Rabgap1l,
Sfxn1, Tom1l2, Ins2, Prkar2b, Nxf1, Pcp4l1, Nrxn3, Psmb3, Psmd2, Actc1, Rcn2, Acot7, Pafah1b1, Vim, Tspan3, Cck, Naa20, Ube2g1, Atp6v1b2, Rabep1, Aldh7a1, Ptk2, Pcmtd1, Cdk16, Prkce,
Cabin1, Zranb2, Maf, Slc6a17, Prkcg, G3bp2, Pdhb, Atp5mc1, Csnk2b, Higd2a, Usf1, Glg1, Git1, Erp29, Cdc123, S100a1, Fdps, Psmd4, Prpsap1, Cdh22, Dbi, Rpl15, Ncam1, Ddost, Arc,
Rbbp7, Ndufb6, Pea15, Hsd17b4, Ndufb3, Rpl18, Insig1, Bhlhe41, Azin1, Serinc5, Nme1, Hsd17b12, Matr3, Ptpn23, Ank3, Maea, Psmb6, Adgrl2, Stk25, Ppm1a, Ccnd3, Pmpcb, Cyb5a, Lta4h, Hiat1-ps1,
Idh3g, Pmepa1, Gng10, Slc12a5, Socs7, Cadps, Nucb1, Maoa, Gtf3c1, Bnip3l, Cdc34, Dhx9, Stx12, Trhr, Ptpra, Ccnl1, Ubxn1, Serbp1, Kiaa0930, Atp5pd, Wsb2, Rab10, Ppp2ca, Abi2, Cand1,
Acsl3, Eif3b, Atp6v1f, Tmeff1, Chmp1a, Ina, Mfsd6, Itm2b, Sipa1l1, Twf1, Ormdl3, Sdcbp, Arl1, Furin, Supt5h, Mapk6, Pdk2, Phb1, Cartpt, Uqcrfs1, Stx8, Mprip, Mapk14, Akap1, Phgdh,
Vgf, Mapk8ip2, Churc1, Gdi1, Map2k2, Nras, Gnal, Gstm2, Cplx2, Dlst, Stk39, Mtfr2, Plekhm2, Scarb1, Prdx2, Sec62, Hdlbp, Synj1, Igfbp2, Pdyn, Cox4i2, Nap1l1, Ensa, Pitpnb, Septin8,
Me1, Wdfy3, Litaf, Cct3, Scn2a, Grin1, Tex261, Serinc3, Hnf1a, Celf1, Pcmt1, Syt4, Ivd, Cspg5, Ctsd, Mrpl3, Gsk3a, Slc3a2, Srsf11, Ylpm1, Ybx1-ps3, Ndufb11, Rab6a, Hadha, Camkv,
Tmed2, Nap1l4, Raf1, Snn, Homer1, Eif4e, Cyp4a1, Dlgap4, Tprg1l, Ndufb5, Gstm3-2, Pcmtd2, Sirpa, Nckap1, Pnn, Dync1li2, Dcn, Prkaca, Tcf4, Rac1, Grn, Gsto1, Ndufv2, Tpm1, Ckmt1,
Mgst3, Pi4kb, Slc5a6, Nudt4, Acox1, Nedd4, Cdc37, Nefh, Cyth2, Rpl10a, Timm17a, Dtd1, Pfdn2, Mapk8ip1, Nedd8, Sfxn3, Gabrd, Sem1, Tpp2, Odc1, Syn1, Hyou1, LOC100911361, Foxn3, Errfi1,
Cyb5r3, Bad, Pde4b, Becn1, Ap1s1, Nnat, Cxcl14, Calb1, Agrn, Psmb1, Myh3, Nefm, Sirt2, Nefl, Slc4a2, Ncdn, Atp2b2, Mag, Eif4h, Higd1a, Gabarap, Kcna5, Nsfl1c, Cryab, Pou3f3,
Ddx46, Ppm1b, Cyp51, Ipo7, Copz1, Hk1, Por, Ptk2b, Nfix, Gfap, Capn2, Fabp7, Pdp1, Dlg4, Ndufa6, Map6, Copb2, Apod, Hnrnpd, Scg3, Ifrd1, Gatm, Syt5, Gabbr1, Cox6c,
Ntf3, Dgkz, Scn3a, Edf1, Lypla1, Prune2, Use1, Acsl1, Psmc5, Ptprs, Gpr161, Auh, Sh3kbp1, Pdzd4, Rab3b, Thra, Dync1h1, Ldha, Rab14, Hook1, Timp2, Fabp6, Cdk5rap3, Clns1a, Cd200,
Huwe1, Slc27a1, Cacna2d1, Atp6v1c1, Mfsd12, Bsg, Hgs, Ppib, Nup58, Cript, Ndufc2, Smarcb1, Grb2, Hnrnpf, Lamp1, Ehmt2, Eif3m, Sprr1a, Sds, Evl, Gria3, Ppp2r2a, Srpk2, Ndufaf3, Uqcrc2,
Akt1, Bdnf, Zfp36l1, Gpx4, Pdha1, Adcy2, Ptpn1, Zfp706, Btg1, Mat2a, Arpc5l, Strn4, Tnrc6b, Rab11a, Myl12a, Gsta1, Ntm, Plrg1, Crip2, Polr3k, Prkar1a, Apbb1, Aprt, Phf20, Kcnab2,
Hspa9, Vcp, Tkt, Taf10, Npm1, Gosr1, Pdia6, Sfpq, Amfr, Psmc1, Ctsb, Vegfa, Lrpap1, Ndufs7, Ece1, Ptprn, Ndufa9, Kcna1, Itpr3, Ppp1r1a, Hprt1, Ndufs8, Rgcc, Dnajb5, Fkbp3,
Id2, Nktr, Rpn1, Dbn1, Csrp1, Cyfip2, Tagln3, Ciao2b, Adgrl1, Lpl, Cnih2, Hmga1, Cnrip1, Nalcn, Suclg1, Gpd2, Ppp2r2b, Dnm1l, Ralbp1, Ephx2, Pde2a, Nolc1, Trim63, Cltb, Ndufb10,
Uqcc2, Gng7, Ppdpf, Atp9a, Pex14, Rraga, Pdcd10, Vps29, Psmb2, Ca2, Trappc1, Exoc3, Gpx1, Nucleolin, Slc6a8, Camk2n1, Ppp1r16b, Got1, Pnpo, Sv2a, Mxi1, Amd1, Ilkap, Pfn1, Ddt,
Hspa5, Scp2, Pmp22, Ncoa4, Mta1, Vmp1, Tpd52, Capza2, Adissp, Tor1aip1, Snx4, Alox15, Dars1, Cnr1, Psma5, Etfa, Rasgrp1, Tpm3, Mras, Gipc1, Camk2d, Ap2s1, Gap43, Sdc4, Myl12b,
Ndufs4, Rabac1, Gnptg, Nenf, mt-Nd6, Psma7, Fis1, Pygb, Plcb1, Hsph1, Igf2, Ssr4, Dlg1, Tmem47, Pcna, Pnoc, Rabggtb, Inf2, Prickle2, Tubb4b, Ccng1, Rab28, Ccne1, Ctsl, Gaa,
Slc6a15, Ndufa3, Mpv17l, Ap2b1, Atp5f1d, Gphn, Timm29, Cd24, Gnb2, Qdpr, Elovl5, Vamp3, Slc30a4, Plekha1, Plpp3, Micos13, Stx5, Cyc1, Cr1l, Tesc, Plcl1, Sort1, Sart3, Ddx39b, Pcsk2,
Dbp, Nsg1, Phb2, Eif5b, Zfand6, Polr2f, Slc25a3, Plcg1, Camkk1, Prdx3, Nell2, Csde1, Ppt1, Txn2, Agtpbp1, Klhdc3, Cd59b, F1LME6_RAT, Ttc3, Kcnh3, Lrrc59, Mif, Ndufb2, Foxg1, Eloc,
Atp5if1, Morf4l2, Nudc, Ntsr2, Tmbim6, Arf1, Cnp, Sod1, Pc, Mrpl13, Tango2, Atp6v0a1, Atp1b3, Pfkm, Srsf5, Acat1, Trim3, Hmgb1-2, Pacs1, Cops7a, Ppp3r1, Rtcb, H2az1, Tomm6, Psme1,
Ggh, Snrnp70, Ybx3, Ndufc1, Zmym3, Gls, Gas7, Rapgef4, Gadd45a, Yif1a, Aftph, Prpsap2, Fkbp2, Mapk3, Ddx3x, Stard3, Vps33b, Ugt8, Dync1i1, Tjp1, Prdx6, Ednrb

Genes annotated directly: confidence 3, Array (225):
Actb, Aldoa, Aldoc, Ap2m1, Aplp2, Apoe, App, Arpp21, Atp1a2, Atp1a3, Atp1b1, Atp2a2, Atp5f1a, Atp5f1b, Atp5f1e, Atp5pf, Atp5po, Atp6v0c, Atp6v1a, Atp6v1d, Bex3, Calm1, Camk2b, Canx, Cd81,
Cdc42, Cdk17, Chgb, Chn1, Ckb, Cltc, Clu, Cnbp, Cox4i1, Cox5a, Cox5b, Cox6a1, Cox7b, Cox8a, Coxfa4, Cpe, Crp, Cst3, Ctbp1, Ctxn1, Cx3cl1, Cycs-ps9, Ddn, Dnaja2, Dnm1,
Eef1a1, Eef1g, Eef2, Egr1, Eif4a2, Eif4g2, Eno1, Eno2, ENSRNOP00000040703, Fkbp1a, Flot1, Gabarapl2, Gad1, Gapdh, Gde1, Glud1, Glul, Gnai2, Gnao1, Gnas, Gnb1, Gria2, Grina, Gucy1b1, Hba-a2,
Hbb-b1, Hnrnpa2b1, Hnrnpu, Hpca, Hsp90ab1, Hsp90b1, Hspd1, Hspe1, Igf1, Itpr1, Klf9, Ldhb, LOC100910336, LOC102555453, LOC687780-2, Map2, Map2k1, Mapt, Marcks, Mbp, Mdh1, Mdh2, Mobp, Mpc1, Mrfap1,
mt-Co1, mt-Co2, mt-Cytb, mt-Nd1, mt-Nd2, mt-Nd4, mt-Nd5, Mt3, Mthfr, Naca, Ndrg2, Ndrg4, Ndufb8, Ndufb9, Oaz1, Oaz2, Olfm1, Pam, Pcp4, Pebp1, Penk, Pfkp, Pgam1, Pgk1, Pja2,
Pkm, Plp1, Ppial4d, Ppp1ca, Ppp1cb, Ppp1cc, Ppp2r1a, Ppp3ca, Prkacb, Prkar1b, Prkcb, Prnp, Psap, Psat1, Psma2, Psmb4, Psmb5, Ptgds, Ptma, Ptn, Ptpn5, Rab11b, Rheb, Rhob, Rpl11,
Rpl13, Rpl13a, Rpl17-2, Rpl18a, Rpl19, Rpl23, Rpl23a, Rpl24, Rpl26, Rpl27, Rpl27a, Rpl29, Rpl3, Rpl31, Rpl32, Rpl35, Rpl37l1, Rpl4, Rpl5, Rpl6-ps1, Rpl7a-2, Rpl8, Rpl9, Rplp2, Rps11,
Rps13, Rps15, Rps16, Rps18, Rps2, Rps23, Rps3, Rps3a, Rps4x, Rps5, Rps6, Rps7, Rps8, Rpsa, Rtn1, S100b, Scg2, Scg5, Selenow-2, Slc1a3, Slc25a4, Slc25a5, Slc2a1, Slc6a1, Snap25,
Snrpn, Sparc, Sparcl1, Spock2, Sst, Stmn1, Sub1, Syp, Tac1, Tecr, Tf, Thy1, Tle5, Tmsb4x, Tomm20, Tsc22d1, Tuba1a, Uba52, Uchl1, Ywhab, Ywhae, Ywhag, Ywhah, Ywhaq, Ywhaz

Identifier: BTO:0001862
Parent terms: part of lateral ventricle
